microRNA set: positive regulation of insulin secretion involved in cellular response to glucose stimulus (GO:0035774)
Species: Rattus norvegicus
Database: miEAA, GO Annotations indirect mature

microRNAs (16):
rno-miR-433-3p, rno-miR-92a-3p, rno-miR-9a-5p, rno-miR-494-3p, rno-miR-9a-3p, rno-miR-140-5p, rno-miR-200a-3p, rno-miR-290, rno-miR-124-3p, rno-miR-206-3p, rno-miR-93-5p, rno-miR-138-5p, rno-miR-25-3p, rno-miR-499-5p, rno-miR-374-5p, rno-miR-34a-5p
